Organism: Homo sapiens
Source: Harmonizome dataset DisGeNET Gene-Disease Associations
Set type: disease
Association: gene-disease associations curated from genetic association studies
Measurement: genetic association by data aggregation from genome-wide association and other genetic association studies

Genes (13):
MUC16, TLR2, CEACAM3, ALB, CEACAM5, ADA, PSG2, IFNG, CEACAM7, RHOF, RNF34, DERL2, TBP

Gene set: Peritonitis, Tuberculous
Link: https://www.disgenet.org/browser/0/1/0/C0041325
